Transcription factor: Pbx1 (pre B cell leukemia homeobox 1) (part 2 of 3)
Species: Mus musculus
Database: UniBind robust binding sites
Method: ChIP-seq peaks with a well-placed motif match, within 1000 bases of a transcription start site; from most of the collection's experiments

Genes with a site, most supported first, continued:
ENSMUSG00000117335, Gm31645, Hnrnpll, Six3, Gm28528, Rhoq, Ttc7, 4833418N02Rik, Calm2, Gm20939, Gm50089, Rab18, Wac, ENSMUSG00000117505, Gm7523, ENSMUSG00000117641, Colec12, Thoc1, Osbpl1a, ENSMUSG00000117536, Zfp521, Nol4, Slc25a46, ENSMUSG00000092124, Map3k2,
ENSMUSG00000089529, Paip2, Rnf14, Gm15336, ENSMUSG00000117926, Stk32a, Gm38337, Gramd2b, Megf10, Ctxn3, Ndst1, Bvht, Nedd4l, ENSMUSG00000114210, ENSMUSG00000088753, Psmg2, Cep76, Elac1, Acaa2, ENSMUSG00000088689, Gm23119, ENSMUSG00000117754, Ier3ip1, ENSMUSG00000117732, ENSMUSG00000117888,
1810055G02Rik, Chka, Tmem134, Tbc1d10c, Ppp1ca, Gm50251, Gm50230, 2010003K11Rik, Dpp3, Malat1, Gm37376, Znhit2, Snx15, Sf1, ENSMUSG00000079467, Gm14968, Gpr137, Bad, Fkbp2, Cox8a, Mir6991, B3gat3, ENSMUSG00000117700, Prpf19, Gm8369,
Oosp2, Gm45116, Psat1, Anxa1, Gm52981, Klf9, Rcl1, ENSMUSG00000117964, Il33, ENSMUSG00000084512, Gm29946, Gm50239, ENSMUSG00000114235, Hectd2, Fgfbp3, Btaf1, Tm9sf3, Lcor, Rrp12, Avpi1, Pyroxd2, Scd2, Lzts2, ENSMUSG00000100417, Sh3pxd2a,
Stn1, Add3, Celf2, ENSMUSG00000062319, Gm37520, ENSMUSG00000102196, Gm37851, Gm37730, Gm13291, ENSMUSG00000103321, Gm37160, Rsu1, Gm13270, Cacnb2, Bmi1, 4930447M23Rik, Card9, Gm25541, Gm13421, Ak8, Spaca9, Gm13385, Fnbp1, Golga2, Swi5,
Dpm2, ENSMUSG00000085463, ENSMUSG00000089596, Psmd5, Ggta1, Gm13589, Nek6, Zeb2, ENSMUSG00000085357, Arl6ip6, Prpf40a, Nr4a2, ENSMUSG00000085029, Csrnp3, ENSMUSG00000109667, Nostrin, Sp3, Hoxd3, Sestd1, Gm13684, Ypel4, Slc43a1, Ptprj, Spi1, Arhgap1,
Zfp408, Ext2, Gm13889, Apip, Pdhx, Platr14, Pax6os1, Elp4, Mpped2, Bdnf, Or4k51, Bmf, Ehd4, AV039307, Ttbk2, Ccndbp1, Gm22953, Tmem127, Dnaaf9, 4930545L23Rik, ENSMUSG00000086450, Snx5, Mgme1, Gm14092, Insm1,
Fam110a, Scrt2, Kif3b, Acss2, Ndrg3, Mafb, Pkig, Ube2c, ENSMUSG00000086453, ENSMUSG00000093063, Trp53rkb, ENSMUSG00000087684, Prelid3b, Gm14399, Taf4, 4921531C22Rik, Pex2, Pkia, Gm16337, Ralyl, Mir124-2hg, ENSMUSG00000082766, Trim55, Hps3, Mir7007,
Pld1, Mynn, Pik3ca, Sox2ot, Sox2, Gm42208, ENSMUSG00000083388, Exosc9, Ccna2, Il2, Gm5148, Rab33b, Gm38160, ENSMUSG00000104339, Gm37170, Gm2447, Plch1, 4931440P22Rik, Schip1, Il12a, Ift80, Smc4, Fbxw7, Glt28d2, Gm37240,
Dclk2, Etv3, Gm3764, Mir3093, Rusc1, Gba1, Snapin, S100a3, S100a5, Lce6a, Adamtsl4, Rprd2, Anp32e, Plekho1, H4c14, Gm42743, Gm20628, H2bc18, Gphr, Gja5, Zfp697, Igsf3, ENSMUSG00000084653, Gstm2, Ampd2,
Gm12500, ENSMUSG00000105961, Psma5, ENSMUSG00000085102, Aknad1, Extl2, Slc30a7, Gm29151, Frrs1, Snx7, ENSMUSG00000106455, Synpo2, Gm43322, Gm43765, Neurog2, Alpk1, Mcub, Gm42449, Gm567, H2az1, ENSMUSG00000105676, Dapp1, Gm5105, Lmo4, Clca3a1,
Bcl10, Gm16325, Ifi44l, Rabggtb, Gm43400, ENSMUSG00000080663, Runx1t1, Osgin2, ENSMUSG00000086071, Nkain3, Coq3, Manea, ENSMUSG00000087049, Rigi, Nol6, Atosb, Hrct1, Reck, Gne, Ncbp1, ENSMUSG00000082242, ENSMUSG00000082613, Hdhd3, Trim32, Megf9,
Gm11228, Cer1, Rps6, Hacd4, Mir31, Gm12602, Junos, Hook1, 9530080O11Rik, Cachd1, Gm12798, Sgip1, Orc1, Prpf38a, Faf1, Ccdc163, Mmachc, Urod, Hectd3, ENSMUSG00000095676, Rlf, Cap1, ENSMUSG00000089588, Ndufs5, 1700021L23Rik,
Cdca8, Airim, Dnali1, Snip1, Thrap3, Gm25323, Txlna, Zcchc17, Snrnp40, Srsf4, ENSMUSG00000077323, Gm28872, Smpdl3b, Gm13033, Wasf2, Slc9a1, Mir5122, Pigv, Extl1, Mtfr1l, Maco1, Rsrp1, Gm13000, Hmgcl, Pithd1,
1700037C06Rik, Gm13001, Ddost, Crocc, ENSMUSG00000093180, Fhad1os1, Pdpn, ENSMUSG00000096864, ENSMUSG00000096440, BC039966, ENSMUSG00000105864, ENSMUSG00000080515, Crot, ENSMUSG00000099209, Gm37153, Galnt11, ENSMUSG00000054116, Kmt2c, Insig1, Gm26608, Rbm33, ENSMUSG00000105999, Cenpa, Cgref1, Slc5a6,
Atraid, Slc4a1ap, Supt7l, Mir3473e, Babam2, Depdc5, Poln, Haus3, Tnip2, Lrpap1, Mrfap1, Gm43504, Gm42639, Rell1, 5830416I19Rik, C030018K13Rik, Tlr6, Klhl5, N4bp2, ENSMUSG00000106978, Rbm47, Gm43793, Gm42569, Gm43499, Tec,
Lnx1, Clock, Tmprss11d, Pf4, Cxcl2, Shroom3, Ccng2, Gm8041, Gm35394, Wdfy3, ENSMUSG00000106492, Gm26519, ENSMUSG00000072762, Zfp605, Pole, Galnt9, Gm17122, Dao, Mir7028, Ankrd13a, Git2, Gm57857, Rnf10, Dynll1, ENSMUSG00000086368,
ENSMUSG00000107353, Gm42917, Gm42020, Cux2, Arpc3, Atp2a2, Diablo, Mir7647, Gm43661, Ogfod2, ENSMUSG00000085433, Cdk2ap1, Ddx55, Tmem132d, Septin14, Psph, Cct6a, Sumf2, Gm43186, Castor2, Gm15627, Bcl7b, Ywhag, Ssc4d, Lrwd1,
Alkbh4, Cux1, Trim56, Lamtor4, A430033K04Rik, Dnaaf5, ENSMUSG00000086873, Mafk, Chst12, Wipi2, Zkscan5, Zfp655, Slc7a1, Katnal1, Gm42791, 5930430L01Rik, Foxp2, Impdh1, Garin1b, ENSMUSG00000099073, Gm44296, Chchd3, Cald1, Ptn, ENSMUSG00000029837,
D630045J12Rik, Tbxas1, Trbv1, Gm38276, Gm38294, ENSMUSG00000102622, Ezh2, Rny1, Igf2bp3, Fam221a, ENSMUSG00000085696, Hoxa5, Tax1bp1, Gm43966, Lancl2, Fam13a, Gm19165, Hpgds, Tnip3, E230016M11Rik, Smyd1, Pcgf1, Stambp, ENSMUSG00000107926, A430078I02Rik,
Aak1, 2610306M01Rik, Gm44198, Rab7, Vmn1r40, Ccdc174, Gm44712, Mrps25, Prickle2, A730049H05Rik, 4930511E03Rik, Foxp1, Gm20705, Gm20696, Eif4e3, ENSMUSG00000098494, Srgap3, Gm44081, Brk1, Tatdn2, Gm26982, Sec13, Hrh1, Lrtm2, Gm15856,
Clec4e, Ptpn6, Zfp384, Gm43636, Tspan9, Cd69, Olr1, Klra2, Gm44182, Gm19434, Emp1, H4c16, Gm43969, Mgst1, Lmo3, C2cd5, Gm26666, Gm21814, Gm29708, Tarm1, Tfpt, Prpf31, Leng1, Gm15929, Rps9,
Pira12, Lilra6, Gm15931, Rdh13, Shisa7, Isoc2b, U2af2, Gm45133, Gm36371, Zfp667, Zfp418, Zfp110, Mzf1, Meis3, Dmwd, Tomm40, Lncob1, Gm44659, Smg9, Rab4b, Gm44684, Plekhg2, Gm26604, Mir1963, Ggn,
Zfp27, Mir7668, Lsm14a, ENSMUSG00000108732, Dpy19l3, Gm38285, Zfp619, Iglon5, Cd33, ENSMUSG00000109111, Gm5331, Uevld, Gm14377, ENSMUSG00000086628, Gm29295, Gm44686, Akap13, Gm45139, Det1, ENSMUSG00000108791, Mfge8, Fanci, Zfp710, Sema4b, Gm44916,
Gm45222, ENSMUSG00000109037, Ddias, Prcp, Gm26862, Gm15635, Kcne3, Gm34821, ENSMUSG00000099137, ENSMUSG00000109171, Stard10, Il18bp, Or52d1, Or52h1, Eif4g2, Gm45355, Rras2, Gm15500, Rabep2, Sh2b1, Gm25579, Cln3, Apobr, Kif22, Zfp764l1,
Rnf40, Cfap119, Gm21974, Gm44674, Lhpp, Edrf1, ENSMUSG00000109598, Ptpre, 5830432E09Rik, Or12j3, Tpcn2, Gm16180, Xab2, Pet100, Irs2, Ing1, Gm45412, Sfrp1, ENSMUSG00000053979, Letm2, ENSMUSG00000043794, Nsd3, Fnta, ENSMUSG00000109961, Gtf2e2,
ENSMUSG00000049476, Gm45350, Tusc3, B430010I23Rik, Pcm1, ENSMUSG00000084954, Slc25a42, Uba52, Ap1m1, Eps15l1, Gm45779, Gm45714, Lsm6, Scoc, Pkn1, Adgrl1, ENSMUSG00000110386, Adcy7, Sall1, Gm45363, Gm45666, Irx3, ENSMUSG00000046413, ENSMUSG00000093005, Herpud1,
Gm15890, Nlrc5, Arl2bp, Gm31518, Got2, Elmo3, Zdhhc1, Atp6v0d1, ENSMUSG00000104168, Cyb5b, St3gal2, Gm45789, A330074K22Rik, Galnt2, Trim67, Itgb1, Gm11168, Gm10720, Gm17535, Gm10715, Kbtbd3, Aasdhppt, Mre11a, Ankrd49, Cep295,
Angptl6, Tmed1, Matcap2, Gm16164, Gm1110, Igsf9b, Dcps, ENSMUSG00000111462, Mir125b-1, Gm28119, Sc5d, Hmbs, ENSMUSG00000060380, Ift46, Pafah1b2, Btg4, Ddx10, Rab39a, Mir5710, Hmg20a, Edc3, Gm17231, Arih1, ENSMUSG00000052143, B930092H01Rik,
Tle3, Cln6, ENSMUSG00000104953, Rab11a, Dennd4a, Gm22145, Gm37663, Atosa, Cilk1, Gsta13, Slc17a5, LOC118567674, ENSMUSG00000111820, Gm39388, Tpbg, Tmed3, Morf4l1, Gm16262, Gm37805, Pls1, Tfdp2, ENSMUSG00000101209, Rbp2, Pik3cb, Mras,
Ky, Dnajc13, Gm37563, Acp3, Rassf1, Mst1, Rnf123, Usp4, Slc25a20, Ip6k2, Gm23034, Uqcrc1, Arpp21, Pdcd6ip, Susd5, Stt3b, Gm34425, Ctnnb1, 1110059G10Rik, Kif15, Tmem158, Sacm1l, Ccr1l1, Wdr13, Araf,
Uxt, A230072C01Rik, Slc9a6, Sox3, ENSMUSG00000087565, Ids, Xlr3b, Idh3g, Ssr4, Gm14846, F8, ENSMUSG00000048709, ENSMUSG00000109459, Eda, Il2rg, ENSMUSG00000092463, Jpx, ENSMUSG00000099189, Pou3f4, Tceal7, ENSMUSG00000084637, Klf8, Eif1ax, Gm1720, Gm26206,
Mrpl15, Atp6v1h, Rb1cc1, ENSMUSG00000090031, Adhfe1, Vxn, Snord87, Snhg6, Arfgef1, Prex2, Gm29663, Gm37409, Gm38223, Lactb2, Rdh10, Rpl7, Jph1, Pi15, Defb44-ps, Gm17837, Rims1, Mir30a, Gm20954, Ogfrl1, Fam135a,
Gm37580, Lmbrd1, Dst, Gm28418, Arhgef4, Smim39, Gm38336, Gm38049, ENSMUSG00000102202, Sema4c, ENSMUSG00000087589, Fam178b, Tsga10, Gm26805, Eif5b, Txndc9, ENSMUSG00000103531, Chst10, Rnf149, Il1r1, Il1rl2, Il1rl1, ENSMUSG00000102676, Slc67a2, Gpr45,
ENSMUSG00000101395, Gm28151, Slc39a10, Tmeff2, Gm28320, Cavin2, 9330175M20Rik, Gm28055, Myo1b, Mstn, Asnsd1, Gm28551, Asdurf, ENSMUSG00000061863, BC055402, Spats2l, Orc2, Gm15834, Ndufb3, Hycc2, Stradb, Trak2, Mpp4, Fam117b, Wdr12,
Gm15464, Icos, 9530026F06Rik, Gm29640, 1700039I01Rik, Klf7, Gm28981, Ccnyl1, 2810408I11Rik, Cryge, Crygd, Myl1, Gm15826, Gm15669, Ikzf2, Gm37930, ENSMUSG00000094050, ENSMUSG00000088666, Gm29358, Tmbim1, Rnf25, Stk36, Wnt6, Dnpep, Obsl1,
Inha, Slc4a3, Gm5257, Mir6352, Farsb, ENSMUSG00000099364, ENSMUSG00000067106, Cul3, Gm37210, Agfg1, ENSMUSG00000093782, Gm47969, ENSMUSG00000104423, ENSMUSG00000079140, ENSMUSG00000101328, Gm37541, Neu2, Usp40, Gm20528, ENSMUSG00000085420, Arl4c, ENSMUSG00000099848, C030007H22Rik, Gm37521, LOC102637806,
Ackr3, Cops8, Ube2f, Hes6, Hdac4, Cops9, Gm28086, Mterf4, Gm7867, Gm28535, Stk25, Gm28536, Thap4, Atg4b, Slco4c1, Panct2, ENSMUSG00000089169, B230216N24Rik, Gm29461, Gm29013, Vps4b, Serpinb12, Serpinb2, Serpinb10, Gm28189,
Mir6346, Gli2, Ralb, ENSMUSG00000101224, En1, ENSMUSG00000101386, Actr3, Gm23734, Ubxn4, Gm28857, Dyrk3, Ikbke, ENSMUSG00000099959, Nucks1, Gm10188, Nuak2, Snrpe, Gm28441, Optc, Lgr6, Ptprv, Timm17a, Lmod1, Cacna1s, Ascl5,
Camsap2, ENSMUSG00000097113, ENSMUSG00000102277, Ptprc, Gm28556, Lhx9, ENSMUSG00000085361, Crb1, B3galt2, Glrx2, Rgs2, Rgs13, ENSMUSG00000096851, 1700025G04Rik, Ncf2, Smg7, Dhx9, Rgs8, Gm29282, BC034090, Axdnd1, Gm37648, Fam20b, Angptl1, ENSMUSG00000103971,
ENSMUSG00000073528, Gm38302, Gm37653, Zbtb37, Gas5, Gm26224, Gm22489, Tnfsf4, Gm37357, Suco, Vamp4, Gm37644, Slc19a2, ENSMUSG00000103383, Gm32569, 1700029M03Rik, Gpr161, Mpc2, Dcaf6, Mpzl1, ENSMUSG00000105249, Rcsd1, Gm7626, Gm37982, Gm37524,
Mir6348, Nuf2, Hsd17b7, 3110045C21Rik, Gm37030, Cfap126, Dcaf8, Dusp23, Cadm3, Mndal, Ifi203, Fh1, Sdccag8, Cep170, ENSMUSG00000093132, Gm37960, Akt3, ENSMUSG00000102432, Desi2, Cox20, Drc8, ENSMUSG00000103636, ENSMUSG00000055676, Pycr2, ENSMUSG00000085563,
Dnah14, Gm5533, Degs1, Fbxo28, ENSMUSG00000102234, BC085271, Gm38332, Gm38358, Mtarc2, Rab3gap2, Gm37491, 1700023G09Rik, Gm38155, Esrrg, 9330162B11Rik, ENSMUSG00000104464, Smyd2, Atf3, Ints7, Dtl, Hhat, Gm37650, Lamb3, Plxna2, ENSMUSG00000099208,
Plekhg1, ENSMUSG00000089392, ENSMUSG00000082247, Gm25369, Oprm1, Cnksr3, Ginm1, B430219N15Rik, Gm30906, Sash1, 4930598N05Rik, Gm31904, Gm48326, ENSMUSG00000098635, Phactr2, Adat2, Pex3, ENSMUSG00000112102, Gm40604, Gm20125, Cited2, Txlnb, Gm20655, Arfgef3, Gm32926,
Tnfaip3, Gm33104, ENSMUSG00000111447, Bclaf1, ENSMUSG00000069713, Ahi1, Myb, Gm48386, Stx7, Enpp3, Arg1, ENSMUSG00000112758, Gm36908, Gm47930, ENSMUSG00000088978, 9330159F19Rik, Echdc1, Hint3, ENSMUSG00000088600, Gm47702, Gm47845, Rwdd1, Gm48045, Dse, ENSMUSG00000046463,
Marcks, Tube1, Fam229b, Gm16364, ENSMUSG00000111358, Rev3l, Traf3ip2os1, Mfsd4b3-ps, Gm31992, Rpf2, Wasf1, Cdc40, Gpr6, Afg1l, Ostm1, ENSMUSG00000086428, Gm48670, Qrsl1, Rtn4ip1, Lin28b, Grik2, Ascc3, Nus1, Mcm9, Gm36595,
ENSMUSG00000112327, Pkib, Gm23223, ENSMUSG00000091184, Dnajb12, Anapc16, Ascc1, Chst3, ENSMUSG00000112710, Sar1a, ENSMUSG00000112581, Tysnd1, Tspan15, Hk1, Hk1os, Supv3l1, 4930507D05Rik, Vps26a, Kifbp, ENSMUSG00000105203, Hnrnph3, Herc4, ENSMUSG00000045391, Lrrtm3, Reep3,
Arid5b, ENSMUSG00000052426, Bicc1, Zwint, Mmp11, Pcnt, Lss, ENSMUSG00000112721, Pttg1ip, Krtap10-28, Cfap410, Dnmt3l, Icosl, Agpat3, ENSMUSG00000112641, Mir6907, Tektl1, Mir6909, Mier2, Tpgs1, Cdc34, Polrmt, Prss57, Arid3a, Cnn2,
Arhgap45, Polr2e, Stk11, Cirbp, Gamt, Uqcr11, Abhd17a, Gm29093, Btbd2, Timm13, Sgta, Thop1, Pias4, Atcay, Apba3, BC025920, ENSMUSG00000112110, Nfyb, Gm4799, Gm37908, Polr3b, ENSMUSG00000097309, Rfx4, Cry1, Bpifc,
4930486F22Rik, Timp3, ENSMUSG00000092686, Gm48195, Gm30073, ENSMUSG00000112222, Gm48307, Washc3, Gm16235, Gm48752, ENSMUSG00000112428, Slc17a8, Scyl2, 1500026H17Rik, Bltp3b, Gm47591, Tmpo, ENSMUSG00000098891, Rmst, Cfap54, Ccdc38, Gm48126, Tmcc3, Gm29684, Gm48427,
Gm33782, Gm48505, Atp2b1, Poc1b, Galnt4, Gm48768, ENSMUSG00000055108, Gm34574, Cep290, Tmtc3, Alx1, Gm15666, Ccdc59, Mettl25, Ptprq, Nav3, Gm23698, Bbs10, ENSMUSG00000112430, Gm47865, Krr1, Tmem19, Thap2, Ptprr, Ptprb,
Cnot2, Cct2, Yeats4, Gm48772, ENSMUSG00000112081, Rap1b, Gm19090, Grip1os3, Helb, Gm47009, 9230105E05Rik, D930020B18Rik, Gm35865, Srgap1, Ppm1h, Atp23, Slc26a10, Dtx3, F420014N23Rik, Arhgap9, Nxph4, Zbtb39, Gls2, Apon, Coq10a,
Ankrd52, Mir6914, Myl6, Esyt1, Gm29585, Rpl41, Erbb3, Suox, Dnajc14, Tmem198b, Gm25764, Sfi1, Limk2, Slc35e4, Mtmr3, Ewsr1, Rhbdd3, Gm25142, Ccdc117, Mrps24, Gck, Ddx56, Gm11979, Upp1, 1700042O10Rik,
Sec61g, Gm12020, Gm12022, 8430419K02Rik, ENSMUSG00000104244, Gm16140, Lgalsl, Gm12037, Peli1, Vps54, Gm12053, Zrsr1, ENSMUSG00000088010, Dema1, Papolg, ENSMUSG00000084769, ENSMUSG00000055010, Bcl11a, 4933430M04Rik, ENSMUSG00000032985, Fancl, Vrk2, ENSMUSG00000068314, Ccdc85a, 2810471M01Rik,
Mir216a, Pnpt1, Prorsd1, ENSMUSG00000085165, Sptbn1, Gm8098, Acyp2, ENSMUSG00000085772, Sh3pxd2b, Insyn2b, Dock2, Pank3, Gm12148, Ccnjl, ENSMUSG00000045877, Gm12153, Rnf145, Gm37312, ENSMUSG00000076031, ENSMUSG00000081251, Fndc9, Rack1, Gm25296, Irgm1, Rasgef1c,
Tbc1d9b, ENSMUSG00000082545, Rufy1, Gm12200, Zfp354a, Vdac1, Aff4, ENSMUSG00000082380, Fnip1, Cdc42se2, Hint1, Tnip1, Ccdc69, Slc36a1os, Atox1, Glra1, ENSMUSG00000086020, Gria1, Or2t47, Zfp39, ENSMUSG00000086063, H2bc27, Trim17, H2ac25, H2bc26,
ENSMUSG00000106175, Mrpl55, 2610507I01Rik, Or2b11, Flcn, ENSMUSG00000087249, Mir6921, Flii, Ulk2, Gm12276, Tvp23b, Pmp22, Hs3st3a1, ENSMUSG00000080430, Map2k4, Zkscan6, Gas7, Usp43, Gm12303, Ntn1, Ccdc42, Snord118, Gm12306, Per1, Mpdu1,
Mir1934, Plscr3, 2810408A11Rik, Neurl4, Ctdnep1, Elp5, ENSMUSG00000105100, Gabarap, Dlg4, Arrb2, Med11, 4930544D05Rik, Pfn1, Gm12319, Eno3, Gm12320, ENSMUSG00000093858, Derl2, Mis12, ENSMUSG00000085230, Gm12712, Zzef1, Cyb5d2, Ncbp3, Tax1bp3,
Emc6, Ctns, Shpk, Serpinf1, Vps53, Nxn, Gosr1, Tmigd1, Nsrp1, Mir423, Ssh2, Coro6, Pipox, Spag5, Gm23219, Ksr1, Gm24454, Tefm, Myo1d, 5530401A14Rik, Ccl8, ENSMUSG00000083161, Snord7, Taf15, E230016K23Rik,
Ccl3, Dusp14, Mrm1, Znhit3, Bcas3os1, Brip1, Gm26439, Gm22883, ENSMUSG00000098943, ENSMUSG00000105025, ENSMUSG00000088184, ENSMUSG00000099291, ENSMUSG00000104856, Rnf43, Epx, Srsf1, Gm11508, Gm15892, Vezf1, Scpep1, Gm22534, Pctp, Nme1, Nme1-nme2, Tob1,
Mycbpap, Mrpl27, Eme1, Cdc34b, Itga3, Phb1, Zfp652, Zfp652os, Abi3, Gngt2, Hoxb5, Hoxb4, Mir10a, Hoxb3, Hoxb3os, Cbx1, ENSMUSG00000087117, Cdk5rap3, D030028A08Rik, Gm11532, Tbkbp1, Mrpl45, B230217C12Rik, Fbxo47, Gm11630,
Fbxl20, Stard3, 1700003D09Rik, Pgap3, Psmd3, ENSMUSG00000085955, Gm22059, Med24, Gm11939, Krtap9-1, Gm52966, Krt13, Krt9, Krt14, Hap1, Acly, Vps25, Coa3, ENSMUSG00000064702, ENSMUSG00000065251, Dhx8, ENSMUSG00000085594, 4930417O22Rik, Dusp3, Cfap97d1,
Mpp3, Mpp2, Hrob, Slc25a39, Gm11661, Gm22000, Gm11640, Tanc2, Taco1, ENSMUSG00000085255, Limd2, Snord104, Gm22711, ENSMUSG00000105884, Kpna2, Nol11, ENSMUSG00000081360, Pitpnc1, Gm11716, Gm11712, C330019F10Rik, Axin2, Amz2, Prkar1a, Abca8b,
ENSMUSG00000078251, 4932435O22Rik, Gprc5c, Btf3-ps13, Armc7, Jpt1, Gga3, Mrps7, Myo15b, Recql5, Sap30bp, Mrpl38, Fbf1, Prpsap1, Sphk1, Ube2o, Snord1a, Snord1b, Mfsd11, Srsf2, Sec14l1, Tmc8, ENSMUSG00000088119, Cbx4, ENSMUSG00000086547,
Gm11752, Ccdc40, Tbc1d16, Gm11761, Chmp6, Slc38a10, Reno1, P4hb, Mafg, Cenpx, Lrrc45, Dcxr, Tex19.2, Rab40b, Fn3krp, Zfp750, Kif3c, Gm48122, Klhl29, ENSMUSG00000073233, Gm32828, Gm47391, Ttc32, Gm48774, Gm48792,
Rdh14, Gm47808, ENSMUSG00000097627, Gm40271, Mycn, Gm48558, Gm48227, Gm36495, Nol10, ENSMUSG00000114024, Gm22748, Cpsf3, ENSMUSG00000062352, Gm48896, Gm17746, ENSMUSG00000113616, Rnaseh1, Gm31333, Gm20208, Sh3yl1, Acp1, Gm25408, Gm48100, Efcab10, Atxn7l1os2,
ENSMUSG00000089043, Gm48369, Bzw2, Lrrc72, Gm48616, Gm34408, Lsmem1, Gm17056, Ifrd1, Immp2l, Lrrn3, ENSMUSG00000112258, Dnajb9, Mir5627, ENSMUSG00000092404, Prkd1, ENSMUSG00000064489, Npas3, Eapp, ENSMUSG00000111978, Lrfn5, Gm527, Fancm, Gm47870, Pole2,
Gm47545, Nemf, ENSMUSG00000099250, ENSMUSG00000105145, ENSMUSG00000105398, Pygl, ENSMUSG00000114005, Actr10, ENSMUSG00000113878, ENSMUSG00000113278, Rtn1, Dhrs7, Ppm1a, 4930447C04Rik, Six6, Gm26709, Trmt5, Slc38a6, Gm33929, ENSMUSG00000066457, Wdr89, ENSMUSG00000112784, Zbtb1, Sptb, Tmem229b,
Arg2, Rad51b, Zfyve26, 9430078K24Rik, Exd2, Susd6, Gm47941, Ttc9, Sipa1l1, ENSMUSG00000102249, Dcaf4, Zfyve1, Gm47681, Papln, ENSMUSG00000113776, Ylpm1, Eif2b2, Vash1, ENSMUSG00000091942, Tmed8, Samd15, Eif1ad10, Gm37980, ENSMUSG00000080680, ENSMUSG00000084566,
Tshr, Cep128, Gtf2a1, Gm18749, Gm48015, Gm47415, Kcnk10, Gm25486, Spata7, ENSMUSG00000112999, Lgmn, Gm28373, Gm21971, Serpina4-ps1, Serpina3b, Serpina3f, Serpina3h, Gm49732, Glrx5, ENSMUSG00000113722, Gm16084, Gm47980, Begain, ENSMUSG00000089517, B830012L14Rik,
Mir496a, Mir3072, Gm47187, Hsp90aa1, Mok, 4921507G05Rik, Tecpr2, Cinp, Gm48405, Rcor1, Cdc42bpb, Eif5, Zfyve21, Xrcc3, Gm38123, B020018J22Rik, A530016L24Rik, Tmem179, Gpr132, ENSMUSG00000113830, Jag2, Tex22, ENSMUSG00000094787, ENSMUSG00000106601, ENSMUSG00000106599,
ENSMUSG00000096020, Ighv1-76, ENSMUSG00000094075, Ighv1-82, ENSMUSG00000105605, Esyt2, Gm48079, D230030E09Rik, Gm47813, Akr1c13, Akr1c20, Gm35413, Gm47507, ENSMUSG00000077971, Gm48257, Adarb2, Idi1, Gm48574, Dip2c, Mtr, Gm18262, Lyst, Gm48017, B230303A05Rik, Mplkip,
Sugct, Gm18131, Elmo1, Zscan26, H2ac14-ps, ENSMUSG00000105238, H2bc14, H2ac15, H2bc15, ENSMUSG00000105580, H2bc22, H2ac22, Vmn1r219, ENSMUSG00000104750, H4c8, Gm11335, H3c8, ENSMUSG00000105109, H3c7, H2bc9, H4c4, H2bc6, ENSMUSG00000080741, Scgn, ENSMUSG00000085603,
Mir6368, Sox4, E2f3, ENSMUSG00000085620, ENSMUSG00000113935, Gm48073, Serpinb9d, Nqo2, Gm6129, Eci2, ENSMUSG00000100760, Gm47730, Gm47731, ENSMUSG00000114525, Gm47348, Ofcc1, Gm47039, Gm9979, Gcnt2, Mak, Gm48344, Elovl2, Gm26877, Tmem170b, Gm37698,
Gm27007, ENSMUSG00000113492, Dtnbp1, Gm47448, Nup153, ENSMUSG00000114681, Aspn, Iars1, ENSMUSG00000113888, Spin1, Shc3, Gm26651, Diras2, Auh, Msx2, Cltb, Faf2, Uimc1, Grk6, Pdlim7, Pcbd2, Gm24716, ENSMUSG00000098328, Idnk, Ubqln1,
Gkap1, Naa35, Gm48396, 4930486L24Rik, Ctla2b, Gm49392, ENSMUSG00000095825, ENSMUSG00000113257, Gm47586, Gm47602, Gm30709, Gm48413, Zfp457, Zfp456, Gm28041, Zfp748, 9430065F17Rik, Zfp729b, ENSMUSG00000044081, Zfp65, Ice1, ENSMUSG00000113909, ENSMUSG00000113796, Irx2, ENSMUSG00000093587,
D730050B12Rik, Tppp, Gm15912, Pdcd6, Gm8227, Rhobtb3, ENSMUSG00000114639, Gm29318, ENSMUSG00000114554, Adgrv1, Lysmd3, Mef2c, Mir9-2, Ccnh, ENSMUSG00000089940, Gm37054, Gm36966, Atp6ap1l, Atg10, Arsb, Gm47210, Gm47216, Gm15907, Zbed3, F2r,
Hmgcr, Gm48609, Gfm2, Nsa2, Hexb, ENSMUSG00000114425, ENSMUSG00000114348, Foxd1, ENSMUSG00000092116, Zfp366, Naip2, Rad17, ENSMUSG00000052293, ENSMUSG00000078941, Ccdc125, Gm29341, Pik3r1, Gm54655, ENSMUSG00000104214, Gm47007, ENSMUSG00000114730, Rgs7bp, ENSMUSG00000114422, AI197445, Depdc1b,
ENSMUSG00000090358, ENSMUSG00000109853, ENSMUSG00000085204, Gm3226, Slc38a9, Cdc20b, Mir449a, Mir449b, ENSMUSG00000116554, 4921509O07Rik, Gm47464, A430090L17Rik, Fst, Pelo, ENSMUSG00000086709, Gm47336, Gm16741, Pdhb, ENSMUSG00000114532, Gm48438, Cep15, Gm49355, Fezf2, Atxn7, Thoc7,
Gm48859, Rarb, Gm48162, Gng2, Mrps16, Plau, Dusp13b, ENSMUSG00000114352, ENSMUSG00000114205, Gm47601, Gm56724, Rps24, Gm47907, ENSMUSG00000114288, Gm47921, Ppif, ENSMUSG00000104183, Dennd6a, Arhgef3, Gm49616, Gm35164, Gm48005, Selenok, Rft1, Nisch,
Capn7, Galnt15, Wdfy4, Gm49030, Gm49108, A630023A22Rik, Sncg, Mmrn2, Bmpr1a, Rgr, ENSMUSG00000089021, Prxl2a, Psmc6, ENSMUSG00000115209, Gm15221, Gmfb, Gm49137, Dlgap5, Gm49155, Pip4p1, ENSMUSG00000114985, Rnase1, Ang2, Gm49256, Tox4,
Rab2b, Traj35, Traj33, Traj31, Traj21, Traj5, Prmt5, Ajuba, 1700123O20Rik, Efs, ENSMUSG00000093452, Zfhx2, Ap1g2, Psme1, Rnf31, Psme2, Tm9sf1, Gm49747, Sdr39u1, Mcpt8, Zmym2, ENSMUSG00000089840, Fgf9, Mtmr6, Gm47810,
Spata13, 1700109G14Rik, Kcnrg, Dleu2, ENSMUSG00000097997, ENSMUSG00000098626, ENSMUSG00000102151, Gm37820, Gm17941, Fdft1, Xkr6, ENSMUSG00000087652, Extl3, Fbxo16, Elp3, Ccdc25, Ptk2b, ENSMUSG00000098365, Gm6878, Gm20667, Nefl, Stc1, ENSMUSG00000114833, Pebp4, Gm4606,
Gm17233, Lpar6, Gm49170, Siah3, Gpalpp1, Nufip1, Gm49003, Gm48954, 9630013A20Rik, Tdrd3, Dach1, Gm34643, Acod1, Ednrb, Gm37910, ENSMUSG00000115432, Gm48937, ENSMUSG00000092664, Gm36107, Mir18, Mir19a, Mir20a, Mir17, Mir17hg, Gpc6,
Gm32093, Cldn10, ENSMUSG00000115408, Pcca, Fbxo4, ENSMUSG00000115132, ENSMUSG00000088749, Lifr, Nup155, Nipbl, Nadk2, Lmbrd2, Skp2, Spef2, C1qtnf3, Tars1, Gm49106, Gm49107, Cdh6, Gm38234, ENSMUSG00000097452, Gm48996, Gm49268, Fbxl7, ENSMUSG00000115543,
Rpl30, ENSMUSG00000115685, Vps13b, Cox6c, Rnf19a, 4930447A16Rik, Gm35019, Odf1, ENSMUSG00000096567, ENSMUSG00000115525, Gm41307, Gm24789, Gm49786, Rims2, Gm16291, ENSMUSG00000115230, Gm33251, Zfpm2, Gm49438, Ebag9, Sybu, Trps1, Mir1907, Gm19303, Ext1,
Samd12, ENSMUSG00000115477, Taf2, Gm49257, Gm49211, Gm16006, Fbxo32, Gm15943, Tmem65, Gm7691, Trib1, Gm49497, Gm24696, Gm37947, ENSMUSG00000098308, ENSMUSG00000115752, ENSMUSG00000115784, Ccn4, Khdrbs3, Gm16308, Chrac1, ENSMUSG00000115693, Ptk2, Gm49066, Gm17189,
ENSMUSG00000100287, Ly6g, Rhpn1, Zc3h3, Zfp623, ENSMUSG00000116120, Exosc4, Gm49413, Vps28, C030006K11Rik, Gm17271, 1110038F14Rik, Gm49540, Eif3d, Pvalb, Ncf4, Gm26329, Kctd17, Il2rb, Lgals2, ENSMUSG00000097085, Sgsm3, Polr3h, Septin3, Tcf20,
Serhl, Cyb5r3, Gm49463, Tspo, Mpped1, Arhgap8, Gm20556, Gm49523, Cdpf1, Ttc38, ENSMUSG00000093394, Mlc1, Hdac10, Mapk12, Dennd6b, Muc19, Pdzrn4, Prickle1, 9430014N10Rik, D030018L15Rik, 4833422M21Rik, Slc38a4, Rpap3, Hdac7, Pfkm,
Senp1, ENSMUSG00000097150, Ccdc184, Or8s16, Adcy6, Wnt1, Gm49449, 4930578M01Rik, Smarcd1, Cox14, Gm16537, Cers5, Gm25897, ENSMUSG00000090500, Atf1, Gm5475, Letmd1, ENSMUSG00000097827, Csrnp2, Slc4a8, Krt80, Krt86, Pcbp2, Map3k12, Tarbp2,
Mir688, Calcoco1, Hoxc8, Cmarr, Naa60, Gm20695, Tfap4, Cdip1, Glyr1, Gm25805, Tvp23a, Gspt1, Mir1945, Clxn, Cebpd, Top3b, Sdf2l1, Ccdc116, Ydjc, Thap7, Gm49785, ENSMUSG00000116936, Dgcr6, Ranbp1, Gnb1l,
Rtl10, Tbx1, 4930588K23Rik, Cdc45, Ufd1, ENSMUSG00000097945, A930003A15Rik, ENSMUSG00000099233, Map6d1, ENSMUSG00000116913, ENSMUSG00000088049, Gm20615, Ap2m1, Ece2, Fam131a, Chrd, Thpo, Gm46544, Vps8, Liph, Rfc4, ENSMUSG00000116733, ENSMUSG00000088862, Lpp, Gm18896,
Tmem207, Fgf12, Gm26834, 9030404E10Rik, Xxylt1, ENSMUSG00000116793, Gm49705, Pak2, Gm15729, Pcyt1a, Rubcn, Snx4, Itgb5, Gm23518, 1600019K03Rik, Sema5b, Hspbap1, Wdr5b, ENSMUSG00000079595, Stfa3, ENSMUSG00000116821, Gsk3b, Cox17, ENSMUSG00000095464, Cd80,
Gm9968, Tigit, Boc, Gm17928, ENSMUSG00000087066, Tomm70a, Gm49576, ENSMUSG00000104456, Cpox, Chmp2b, Gm49666, Rbm11, Gm15555, Nrip1, Gm38071, ENSMUSG00000102344, Gm37311, D16Ertd472e, Chodl, Jam2, Gm6278, 4930556C24Rik, Gm32624, Gm22808, ENSMUSG00000116885,
Gm33255, Krtap14, ENSMUSG00000116651, Gm49708, Gm49709, ENSMUSG00000116582, Eva1c, Olig1, Ifnar2, A930006K02Rik, Gm49626, Gm49625, Gm7860, Mrps6, Slc5a3, Gm49711, Gm49961, Dop1b, ENSMUSG00000116927, Hlcs, Gm41505, Gm6599, Gm21926, 3300005D01Rik, ENSMUSG00000076038,
Gm49632, ENSMUSG00000116860, T2, Afdn, Gm5091, Pdcd2, Lnpep, Mir99b, Mir125a, Spaca6, ENSMUSG00000092799, Mirlet7e, Zfp51, Gm49691, 9330136K24Rik, ENSMUSG00000117013, Zfp944, Zfp758, 6330415G19Rik, Caskin1, Tbl3, Msrb1, Hagh, Fahd1, Ciao3,
Wdr24, Mettl26, Capn15, 1700022N22Rik, Kifc5b, Syngap1, Gm50254, Gm50316, Gm10505, Snrpc, Gm49802, Gm49838, Mapk14, Brpf3, Gm49864, Srsf3, Gm16196, BC004004, Gm26885, Tbc1d22b, Tmem217, Tmem217b, Gm28052, Cmtr1, Gm22327,
Gm50018, Tuba-rs1, Gm50244, Pde9a, ENSMUSG00000118157, U2af1, Gm50000, Gm30571, Cyp4f17, Cyp4f15, Zfp952, Zfp763, Pram1, Hnrnpm, Tapbp, Gm19412, H2-K1, Ring1, Mir219a-1, Gm26940, Mir219c, Hsd17b8, Ppt2, Gm20460, Ehmt2
